Organism: Mus musculus
Source: Gene Ontology annotations
Aspect: biological process
Evidence codes: IDA direct assay; IEA electronic annotation; ISO sequence orthology

Genes annotated directly (3):
- Pnp2 (purine-nucleoside phosphorylase 2): involved in, ISO
- Dtymk (deoxythymidylate kinase): acts upstream of or within, IDA PMID:8845311
- Pnp (purine-nucleoside phosphorylase): involved in, ISO

Genes annotated directly: involved in, IEA (8):
Nmnat1 Nmnat3 Prps1 Prps1l1 Prps1l3 Prps2 Prpsap1 Prpsap2

Further genes annotated to more specific terms (205):
Sdha, mt-Nd3, Ido1, Nme2, Adcy1, Mims2, Aprt, Gart, Ptger2, Ada, Gucy2d, Gucy1a1, Naprt, Adcy5, Upp2, Impdh2, Tk2, Ndufb6, Ndufs5, Ndufs4, Bcl2l13, Sdhb, Ndufs6, Ndufab1, mt-Nd4l,
Ndufb3, Haao, Rrm2, Letmd1, Ndufv1, Ndufs2, Atp5me, Ostn, Ptger3, Hprt1, Adcy9, Ndufv2, Tyms, Lipa, Uprt, Atp5pb, Nmrk2, Ldhd, Slc25a51, Ldhc, Stoml2, Adk, mt-Nd2, Papss2, Atp5mg,
Adcy4, Qprt, Idh2, Adss1, Kars1, Ndufs8, Adcy6, Ndufa7, Atp5mc2, Gmpr, Paics, Ndufs1, Atp5po, Atp5mc1, Nme1, Aldoa, Adsl, Adcy10, Ptger4, Ndufa2, Dhodh, Gucy1a2, Adcy7, Nme6, Ndufb10,
Cdadc1, Ndufa3, Fam3a, Nampt, Ndufb11, Ntsr1, Nme7, Pth2, mt-Nd1, Ido2, Dguok, Nme3, Nme9, Nme4, Ctps2, Ak1, Ndufa1, Cmpk1, Adcyap1, Oas1a, Adcyap1r1, Nme5, Ndufb4, Nppc, Adss2,
Ndufa11, Gucy1b2, Ndufa13, Dctd, Dck, Gucy2f, Guk1, Mthfd1, Npr1, Atp5pd, Aspdh, Uckl1, Npr3, Atp5f1e, mt-Nd6, Tgfb1, Tbpl1, mt-Nd5, Mapk1, Nmrk1, Ndufb7, Ndufc1, Ndufa5, Ak3, Npr2,
Oasl2, Ndufa9, Gucy2g, Slc25a13, Pfas, Ndufa8, Atg5lrt, Dut, Ednrb, Adcy2, Uck2, Sdhc, Ndufb5, Cox11, Nudt2, Ak4, Adcy3, Rfk, Ppat, Atp5f1d, Ndufb9, Ampd1, mt-Nd4, Flad1, Cmpk2,
Uck1, Ndufs7, Ak2, Ampd3, Ndufb1, Atp5mc3, Atp5pf, Nppa, Atic, Impdh1, Ndufv3, Atp5mf, Gucy2e, Gars1, Cda, Tk1, G6pdx, Slc4a7, Ndufb2, Ndufa12, Nmnat2, Shmt1, Cartpt, Rrm2b, Atp5f1c,
Adcy8, Nadk, Gucy1b1, Cox6b2, Ak9, Afmid, Gucy2c, Atp5f1b, Umps, Nppb, Upp1, mt-Atp6, Sdhd, Ndufs3, Ndufa10, Kmo, mt-Atp8, Atp5f1a, Ndufb8, Gmpr2, Ampd2, Nadsyn1, Cad, Papss1, Ndufc2,
Ctps1, Ndufa6, Rrm1, Kynu, Gmps

GO term: nucleotide biosynthetic process
The chemical reactions and pathways resulting in the formation of nucleotides, any nucleoside that is esterified with (ortho)phosphate or an oligophosphate at any hydroxyl group on the glycose moiety; may be mono-, di- or triphosphate; this definition includes cyclic-nucleotides (nucleoside cyclic phosphates).
Identifier: GO:0009165
Synonyms: nucleotide anabolism; nucleotide biosynthesis; nucleotide formation; nucleotide synthesis
Parent terms: is a nucleotide metabolic process; is a nucleoside phosphate biosynthetic process
Child terms with annotated genes: purine nucleotide biosynthetic process (183); pyrimidine nucleotide biosynthetic process (35); cyclic nucleotide biosynthetic process (35); ribonucleotide biosynthetic process (169); 2'-deoxyribonucleotide biosynthetic process (21); diadenosine polyphosphate biosynthetic process (3); pyridine nucleotide biosynthetic process (21); nucleotide salvage (35); nucleoside monophosphate phosphorylation (1); flavin adenine dinucleotide biosynthetic process (1)
